# basal part of cell

Organism: Homo sapiens
Source: Harmonizome dataset GO Cellular Component Annotations 2015
Set type: cellular component

The region of a cell situated near the base. For example, in a polarized epithelial cell, the basal surface rests on the basal lamina that separates the epithelium from other tissue. (Gene Ontology, GO_0045178)

Genes (12):
- TF (transferrin)
- PRCP (prolylcarboxypeptidase)
- HOMER3 (homer scaffold protein 3)
- ADCY10 (adenylate cyclase 10)
- FAP (fibroblast activation protein alpha)
- CLDN11 (claudin 11)
- ITGA2 (integrin subunit alpha 2)
- SLC11A2 (solute carrier family 11 member 2)
- EDN1 (endothelin 1)
- HFE (homeostatic iron regulator)
- ITGA1 (integrin subunit alpha 1)
- DOCK7 (dedicator of cytokinesis 7)

Link: http://amigo.geneontology.org/amigo/term/GO:0045178
